Organism: Homo sapiens
Source: Orphanet rare diseases and associated genes

Associated genes (14):
- ABCA3 (ATP binding cassette subfamily A member 3): candidate gene tested, (not yet assessed) PMID:25553246
- ATP11A (ATPase phospholipid transporting 11A): major susceptibility factor, PMID:23583980
- DPP9 (dipeptidyl peptidase 9): major susceptibility factor, PMID:23583980
- DSP (desmoplakin): major susceptibility factor, PMID:23583980
- FAM13A (family with sequence similarity 13 member A): major susceptibility factor, PMID:23583980
- MUC5B (mucin 5B, oligomeric mucus/gel-forming): major susceptibility factor, PMID:21506741 PMID:21506748
- PARN (poly(A)-specific ribonuclease): major susceptibility factor, PMID:25848748
- RTEL1 (regulator of telomere elongation helicase 1): major susceptibility factor, PMID:25848748
- SFTPA1 (surfactant protein A1): major susceptibility factor, PMID:13680361
- SFTPA2 (surfactant protein A2): major susceptibility factor, PMID:19100526
- SFTPC (surfactant protein C): major susceptibility factor, PMID:15516475
- STN1 (STN1 subunit of CST complex): major susceptibility factor, PMID:23583980
- TERC (telomerase RNA component): major susceptibility factor, PMID:17392301 PMID:18753630
- TERT (telomerase reverse transcriptase): major susceptibility factor, PMID:17460043

Disease: Idiopathic pulmonary fibrosis
An interstitial lung disease with a poor prognosis, that is characterized by the progressive formation of scar tissue within the lungs in the absence of any known cause.
Identifier: ORPHA:2032
Parent terms: is a Idiopathic interstitial pneumonia
